# Pro-inflammatory macrophage, Blood

Organism: Homo sapiens
Source: CellMarker 2.0
Tissue: Blood
Condition: normal

Marker genes (1):
- CD14 (CD14 molecule): experiment (PMID 33038762)

Papers: Pharmacological validation of targets regulating CD14 during macrophage differentiation. EBioMedicine 2020 (PMID 33038762)
